Organism: Homo sapiens
Source: ChEA3 tissue library, retina
Content: genes co-expressed with the factor in samples of this tissue

Co-expressed genes (300):
TRIM14, PARP14, ANO6, OAS3, SQOR, NFKB2, ZC3HAV1, NDE1, AHNAK, TMEM63A, TEP1, RIGI, UBASH3B, VDR, ETS1, SHC1, RAP2B, PFN1, TAP2, MICAL2, CAP1, OSMR, FRMD8, GNA12, ITPR3,
ARF6, LIF, BICC1, RP13-39P12.2, NECAP2, S100A11, IFIH1, SNX9, MICB, NAP1L4P1, FKBP1A, ASAP1, IRF1, ACTR3, PLP2, ECE1, ACO1, APOBEC3B, SNX7, GCN1, CLIC1, SLC25A37, BAIAP2L1, THSD4, SLC4A11,
TGM2, IL4R, S100A6, STK10, CD109, RBMS2, C3orf52, MTHFD1, TMEM87B, DENND3, C10orf55, PEDS1-UBE2V1, SERPINB8, PLCB3, CPNE2, CD82, LRRFIP1, ZC3H12A, MTMR12, RANGAP1, ESYT1, SLC25A43, PPFIBP1, VASP, CAPZA1,
CD44, MTHFD1L, SRGAP2D, CD37, MAVS, PRKAA1, NNMT, ARHGAP29, CHRAC1, TRIO, BTN2A3P, BCL10, CYFIP1, ETV6, SMURF1, ZNFX1, PLIN3, CHST7, EPHA2, RELB, SBNO2, RAP1B, KIRREL1, MT2A, TGOLN2,
TWF2, FAM120A, RCC1, WDR55, CD9, NCAPG2, ADGRE5, MYO1C, DSG2, ERRFI1, MYEOV, ELK3, KRT18, MT1JP, TTPAL, CLINT1, SVIL, GPR39, ACOT9, HRH1, BCL3, TNFRSF10A, ARHGEF10, GCSAM, S100A10,
APOBEC3F, ITGB1P1, NQO1, VANGL1, FAS, HELZ2, IGF2R, SH3BP1, DLC1, VRK2, TRIP10, ARHGEF35, MELK, FNDC3B, ELF1, ULBP3, TRIM25, PAQR7, ELL, POFUT1, BATF3, PLAU, GLTP, BCAR3, RAI14,
ITGA3, NIBAN2, PRR11, HDAC1, KIF18B, RP11-33O4.2, TPX2, PCYT1A, TXLNA, MPZL1, MYBL2, TRIM7, JAK1, WASHC5, AK2, NTAN1, ERAP1, PTPN14, SYNJ2, WASF2, CDC42SE1, FLNA, GFPT2, PDGFB, PROCR,
SECTM1, DLG5, LAMB3, GNL3L, STIL, MOB3C, MEAK7, NBEAL1, ADGRG6, FHOD1, LRRC42, NCAPD2, ENO1, HDAC7, STX11, NSUN2, SLC8B1, TYMP, SIPA1, SMAD3, ZNF217, EBI3, EFHD2, FDPSP7, PRXL2C,
RBP5, CASP4, TM4SF1, CH17-296N19.1, SWAP70, TMEM200B, NOD1, GART, SHMT1, ESPL1, PRKAG2, CDC25B, ACTB, ISG20, DIAPH1, UGCG, COTL1, IPO8, RPSAP52, AC013461.1, DSE, EIF5A, SDC4, ARPC1B, MSANTD3,
DTX3L, ZBED2, ISG15, SLC1A5, EDEM1, IL17RA, MYO19, SLC23A3, ESYT2, LMNB2, FXYD5, ATP8B2, RRAS2, ABC13-47488600E17.1, IL27RA, FBLIM1, PLEKHN1, WNT7B, CTTN, TMEM43, STEAP3, ARHGAP31, LIMS1, SPR, NIP7,
SUCLG2, MSN, REXO2, ANXA4, RGS19, MBD2, ADCY3, A4GALT, SATB2, CD59, GSPT1, VSIG10, PPARG, TICAM1, SP140L, RP11-438J1.1, TOR1B, RPS6KA1, ARHGAP27, IL15RA, CD58, TRIM38, CC2D1B, TCF19, APOBEC3C,
TRIM21, ACTG1P3, DFFA, ALS2CL, FMNL3, RFWD3, KIF2C, RGS17P1, ARHGEF28, EGFR, UTP4, TMEM44, SZRD1, GINS4, SLFN12, PA2G4, RP1-224A6.8, URB1, SLC22A4, BIRC3, NIBAN1, GPRC5D, NFKBIE, VMP1, MET

Transcription factor: NFKB1 (nuclear factor kappa B subunit 1)
